Organism: Homo sapiens
Source: ChEA3 tissue library, osteoblast
Content: genes co-expressed with the factor in samples of this tissue

Co-expressed genes (300):
TBC1D31, H2BC17, RP4-597J3.1, EID3, CNTLN, GLRX5, H2BC14, RP11-709A23.2, H4C1, BMP2KL, H3C13, ZNF43, H3C3, PTBP2, H3C11, NPAT, TAS2R18P, RP11-123C21.3, H3C2, H2AC16, H2AC8, PPP1R26P1, H3C1, H4C11, AP002962.1,
AP004289.1, SPCS1, H3C7, AFG2A, H2AC12, MRPS30, H2BC7, DNAH14, H2AC11, H3C10, DPH6, CEP70, RP11-160A9.3, NECAB1, MOB1A, GTPBP10, USP3, C6orf163, H4C3, NEK4, H2AC13, ZNF876P, ZNF85, STAG2, PRELID2,
ZNF250, RP11-697N18.1, CTD-2540L5.9, RP11-2H8.4, ZNF625, EFCAB5, H2AC17, DCLRE1C, ZNF543, SPATA7, H2AC14, CDKAL1, ACSM5, SLC2A3P4, H4C6, RPS15AP6, ZNF254, H2BC3, ZNF680, H1-3, VMA21, H2AC19, LIN7C, MAPK9, UBE3D,
H1-4, RP11-705C15.2, HSPA8P19, ZNF586, VAPA, H1-2, ZNF788P, GPR137C, SAMD13, ANKRD30BL, PHF3, H3C12, RNF168, ZNF121, H4C16, MKRN5P, CEP295, RP11-8L18.2, MTPAP, APLF, UGT1A1, RGS9, ANGPTL3, DCP2, TSPAN19,
OXNAD1, FCGR2A, EVI2A, NRSN1, SCLT1, RBM15, RP1-34B20.21, H3C15, H3C14, SMU1, ACAP1, RP11-578F21.1, RP11-330C7.3, RP11-33B1.1, PPEF2, H2BC8, RP11-551L14.4, CEP57, LIN54, RAB8B, GAS2L3, BMP5, PLEKHJ1, ZNF557, FAM204A,
H4C5, H1-1, RP11-106E7.1, LHFPL5, COX6CP14, ANKRD28, RIMBP3C, PLCG2, H2AC21, RP11-44D5.1, PLLP, ZNF451, GPR18, FLVCR1, ENPP7P8, LSR, NUDT6, SAR1A, RP11-226E21.4, CCNB2P1, RP11-453N18.1, AC016549.1, AKR7L, EIF1AD, CLPS,
H4C2, RP11-81B10.2, ZNF394, RP11-106D4.3, H1-5, EML6, RP11-5N19.3, H2BC13, ANKAR, RALGAPA1P1, HSPBAP1, RP11-288K12.1, PCDHGA8, RPL36AP48, CTB-159G17.4, MARK2P8, LINGO3, TYRO3P, H4C4, PSPC1, HSBP1P1, CTB-20D2.1, ELOBP4, STON2, RP4-777G9.1,
CTD-2008O4.1, SNRPGP18, HLA-Z, RP11-277I20.2, BLID, AC005086.3, RP11-170N16.2, RP11-410C4.2, RAB37, BARD1, SLC25A47P1, H2BC4, MEGF11, KCNJ13, H2AC20, PRR13P1, NFU1P2, ZNF460, ZNF141, TRAPPC2P2, ZSWIM1, ZNF100, CHCHD4P5, BEST3, RP1-102G20.4,
TAS2R9, RTL1, PCDHGB8P, GCFC2, RP11-193I22.2, AC004945.1, TMEM14EP, KLF4P1, SFMBT1, RSRC1, RPS3AP42, AP000857.2, GPR22, MTRNR2L10, CTC-527H23.1, ERBIN, OR3D1P, HLA-DPB2, EIF2A, RPS26P5, AC083875.2, SPATA6L, IPO5P1, ZNF595, RP11-320P11.1,
RP11-768G7.1, RP11-144O23.22, RP11-21M7.2, GLRA3, HTR3B, RP11-157K17.5, LRRC19, RSU1P3, OMG, H2AC4, RPS16P5, IL7, SMG1P3, RP11-666A8.11, MTIF2, AC007327.6, ACSM2B, AL358113.1, EIF4E2P1, H2BC10, INSIG1, RP1-27C22.1, RP3-472M2.2, DHTKD1, APOBEC4,
RP11-631M6.3, ZNF277, POU5F1P5, RNF2, PRDM5, AC093084.1, ZNF442, CCDC7, SPAG16, RAD17P2, NIP7P3, TMEM33, RP11-176H8.1, RP11-420B22.2, CTC-422A18.1, KRT8P44, TAS2R30, RP5-864K19.6, LCLAT1, RP11-532F6.2, RP11-454F8.2, RP13-461N9.2, BSPRY, TBCAP2, RP11-673D15.7,
SLC22A25, RP11-3K24.3, SMG1P4, UHRF2P1, RP11-420K10.1, PHB1P2, CCDC18, RP11-124L9.1, H2BC15, NPM1P11, ZNF563, RP5-916O11.3, DIP2C-AS1, ZNF415P1, VNN3P, LARP4P, OR7E13P, GJA9, FAM204CP, RP11-201O14.1, ILF2P1, RP11-393I2.2, SUZ12P1, PSMD10P1, KRT18P31

Transcription factor: LCORL (ligand dependent nuclear receptor corepressor like)
